Organism: Saccharomyces cerevisiae S288C
Source: Alliance of Genome Resources disease annotations
Evidence codes: IEA electronic annotation; ISS sequence or structural similarity

Associated genes (1):
- PHO85 (cyclin-dependent serine/threonine-protein kinase PHO85): implicated via orthology, IEA based on CDK5 (Hsa) | implicated, ISS based on CDK5 (Hsa) PMID:40186457

Disease: lissencephaly 7 with cerebellar hypoplasia
A lissencephaly characterized by lack of psychomotor development, facial dysmorphism, arthrogryposis, and early-onset intractable seizures resulting in death in infancy that has material basis in homozygous or compound heterozygous mutation in the CDK5 gene on chromosome 7q36.1.
Identifier: DOID:0112231
Synonyms: CDK5-RELATED CONDITION; LIS7
Parent terms: is a lissencephaly; is a autosomal recessive disease; is a cerebellar hypoplasia
